microRNA set: ZBTB24
Species: Homo sapiens
Database: miEAA, NPInter mature

microRNAs (36):
hsa-miR-103a-2-5p hsa-miR-106b-3p hsa-miR-1206 hsa-miR-1294 hsa-miR-138-2-3p hsa-miR-151a-3p hsa-miR-187-3p hsa-miR-192-3p hsa-miR-198 hsa-miR-203a-3p hsa-miR-20a-3p hsa-miR-20b-3p hsa-miR-2117 hsa-miR-215-5p hsa-miR-2278 hsa-miR-3065-3p hsa-miR-31-3p hsa-miR-3121-3p hsa-miR-3150a-3p hsa-miR-3192-5p hsa-miR-372-3p hsa-miR-379-3p hsa-miR-4262 hsa-miR-4280 hsa-miR-4287
hsa-miR-4307 hsa-miR-452-3p hsa-miR-495-3p hsa-miR-500a-3p hsa-miR-561-3p hsa-miR-570-3p hsa-miR-575 hsa-miR-593-3p hsa-miR-924 hsa-miR-93-3p hsa-miR-98-5p
